# GLMP (glycosylated lysosomal membrane protein)

Organism: Homo sapiens
Source: ChEA3 tissue library, adipose
Content: genes co-expressed with the factor in samples of this tissue

Co-expressed genes (300):
GLB1, CTSA, GBA1, DDOST, ZNF581, ERGIC3, SLC35B2, BEX3, RAB34, IFI27L2, VKORC1, MAP2K2, CD276, TAX1BP3, CLTA, C14orf119, TMEM115, B3GNT9, SMPD1, TPRA1, SPATC1L, CERCAM, TMEM79, CHID1, GMPPA,
SHISA4, TRAF7, CDK4, FIBP, CCDC74A, ZNF408, TOR1A, AP2S1, MPG, NIPSNAP1, YIF1A, YIPF2, SEC13, YIF1B, GNPDA1, RNPEP, SSR4, RIC8A, CCDC74B, BLOC1S4, UBL7, TADA3, SLC61A1, PRDX4, HS1BP3,
ZNF497, MGAT4B, FEZ1, PTPA, TCTN3, PPP2R1A, ALG1, AP1S1, MARVELD1, HSD17B14, RAB32, SUMF2, POMGNT2, COLGALT1, P3H1, PCOLCE, EDEM2, ZDHHC7, RHBDL1, HSD11B1L, ETHE1, COPG1, ERGIC1, EVA1B, NMRAL1,
VPS18, B3GALT6, CUTA, FUCA2, PLIN3, MYDGF, NT5DC2, SIRT6, SEC61A1, EFNA4, LMAN2, CHST14, SSR2, LRRC42, SLC35A2, CPLANE2, LRRC8E, RPS19, FKBP10, CRABP2, SNAP47, GPX7, HPS6, FBXW9, HEPH,
SCYL1, KAZALD1, MAN1B1, TBCC, PI4K2A, ALG3, METRN, SWI5, CHPF2, OSTC, CBX8, NRSN2, YIPF3, WIPI1, AGPAT1, COMT, TSEN34, ELK1, MINAR1, MEIS3, HOMER3, GEMIN7, ZMYND19, SPSB2, B3GAT3,
PHETA2, SIGMAR1, XXYLT1, TMED3, HSBP1, ZNF668, PDIA5, SELENOM, CANT1, CCDC71, JTB, CD99, BAX, OAZ1, RNF113A, STX10, DIABLO, EXT2, PTDSS1, P4HB, SLC66A1, DPCD, NAB2, TBL2, SPRN,
PIK3R2, CHMP1A, TP53I3, PRAF2, CLEC11A, KCTD17, GPX8, CORO1B, EIF3F, TCEAL7, COPS8, SNPH, SSR4P1, NCDN, NUDT18, ARMCX2, COMMD5, ZNF425, IL10RB, AP2A1, NUDT11, LRRC41, RPL26L1, SERPINH1, TMEM250,
TPST1, NAT14, MPV17, TMEM101, PTTG1IP, PGAP6, HCFC1R1, EFEMP2, TSPAN17, ATP6V1G2, RNF187, STK16, PPIC, COPS7A, CYB561D2, MRGBP, POPDC3, SMARCD3, SPON2, SPINDOC, OLFML3, GPR137, DPM2, AHCY, FKBPL,
TBCB, ROGDI, RAB8A, ECM1, POP7, DPP3, RPUSD1, KTI12, CCDC78, ABHD12, GSTO1, VPS25, RPN1, TXN, DYNLT2B, ARPC4, CCNE1, CNP, AIP, RPL32P29, NUTF2, PSMG3, DOLK, MCU, MAGED1,
TLCD3A, SMIM29, GPSM1, SLC38A7, FAP, ARPC1B, RPL36, SURF4, SLC39A13, B9D1, CDK5, SLC9D1, HAGHL, ALG2, SERP2, RABAC1, SNRPN, URM1, CBR1, TMEM150A, TXLNA, NTMT1, REXO4, S100A3, NOA1,
B4GALT3, TRAM2, SLC67A1, ERI3, NAIF1, MED29, DCTD, PPP4C, GET3, ITM2C, EMP3, RPN2, OPN3, UCHL1, DDA1, SEPTIN9, SDF2, GPC1, RNH1, FAAP100, MOGS, SARS1, MFAP2, SDF4, COPE,
FBXL12, LOXL1, PSMB5, P3H3, SMPD2, TM9SF1, CFAP119, SUGCT, PTDSS2, COPZ1, DAPK3, VPS37D, ASAP3, TMEM240, FNDC10, EMILIN1, ZNF771, PUSL1, USP35, RER1, CNN2, TTLL1, SLC26A6, ENTR1, PLOD1
